# NBMPR

Organism: Homo sapiens
Source: Probes & Drugs

Targets (5):
- SLC29A1 (solute carrier family 29 member 1 (Augustine blood group)): biochemical pActivity 9.15; cellular pActivity 8.59
- ABCC4 (ATP binding cassette subfamily C member 4 (PEL blood group)): cellular pActivity 4.12
- ADK (adenosine kinase): biochemical pActivity 5.44
- AMPC: biochemical pActivity 5.4
- SLC28A3 (solute carrier family 28 member 3): cellular pActivity 4.05
